# classical-complement-pathway C3/C5 convertase complex (GO:0005601)

Organism: Homo sapiens
Source: miEAA, GO Annotations indirect mature

microRNAs (4):
- hsa-miR-142-3p
- hsa-miR-210-5p
- hsa-miR-335-5p
- hsa-miR-98-5p
